negative regulation of endosome to plasma membrane protein transport
Mus musculus, Gene Ontology annotations

Any process that stops, prevents or reduces the frequency, rate or extent of endosome to plasma membrane protein transport.

Identifier: GO:1905750
Synonyms: down regulation of endosome to plasma membrane protein transport; down-regulation of endosome to plasma membrane protein transport; downregulation of endosome to plasma membrane protein transport
Parent terms: is a negative regulation of intracellular protein transport; is a negative regulation of protein localization to plasma membrane; is a regulation of endosome to plasma membrane protein transport; is a negative regulation of endocytic recycling
Regulates: negatively regulates endosome to plasma membrane protein transport
Aspect: biological process
Evidence codes: ISO sequence orthology; ISS sequence or structural similarity

Genes annotated directly (1):
- Aldh7a1 (aldehyde dehydrogenase family 7, member A1): involved in, ISS; ISO
